Organism: Mus musculus
Source: Gene Ontology annotations
Aspect: biological process
Evidence codes: IEA electronic annotation; ISO sequence orthology

Genes annotated directly (1):
- Rnf207 (ring finger protein 207): acts upstream of, ISO | involved in, IEA

GO term: positive regulation of membrane repolarization during ventricular cardiac muscle cell action potential
Any process that activates or increases the frequency, rate or extent of membrane repolarization during ventricular cardiac muscle cell action potential.
Identifier: GO:1905026
Synonyms: up regulation of membrane repolarization during ventricular cardiac muscle cell action potential; up-regulation of membrane repolarization during ventricular cardiac muscle cell action potential; upregulation of membrane repolarization during ventricular cardiac muscle cell action potential
Parent terms: is a regulation of membrane repolarization during ventricular cardiac muscle cell action potential; is a positive regulation of membrane repolarization during cardiac muscle cell action potential
Regulates: positively regulates membrane repolarization during ventricular cardiac muscle cell action potential
